Organism: Homo sapiens
Source: Enrichr library DisGeNET
Set type: genes associated with a disease
Resource: https://www.disgenet.org

Genes (137):
PSG2 UPRT HSPA1B APRT ADA IDO1 CSF2 ROBO3 MS4A1 IL18 CXCL10 RIGI EDN1 SQSTM1 RIOK3 MX1 MYBPH IFNAR2 LINC01194 RARA CD40LG SARS1 EIF2AK2 EGFR TNF
HLA-DRB1 OCA2 BLNK PRF1 IFIH1 IRF3 CDSN ERVK-12 TLR4 EFS PYCR1 SLC3A2 RXRA TRIP6 IL13 STAT2 CAMKMT LAMC2 ERVW-1 RARG GNLY HHAT VMA22 TNPO2 PHRF1
CXCL8 ELAVL1 POLR3E GLB1 TBK1 LBR STAT1 FOLH1 IFNB1 IL6 ERVK-22 IL4 CAPG CCL1 SARDH AGTPBP1 TLR7 SDC1 AKT1 AURKA VTN PRDX1 CALM3 IL2 COL18A1
LOC101060521 IL1B HPRT1 EBI3 MYD88 IL7R PRH2 PLAAT4 NR1I2 CALM2 CHEK1 IFNA13 CEACAM3 ADAR RBM45 CD46 RARB ERBB2 IL18R1 MYOM2 TNFSF11 PRH1 GOPC MAP3K7 SPHK1
TLR8 HSPA4 ENO2 HSPA1A GNE SLAMF1 NECTIN4 TLR2 CEACAM7 ITGAV IFNR SLC5A5 VDR MTR TAF2 IFNG CCL20 AGBL2 IFNA1 PNP KRIT1 EDNRA CALM1 HLA-A ERVK-20
IL10 CEACAM5 CSF3 ERVK-6 IL7 PKLR SOAT1 ERVK-11 KRT20 IL1A CASP3 ITGA5

Gene set: Measles
